# calcium,diacylglycerol-dependent serine/threonine kinase activity

Organism: Mus musculus
Source: Gene Ontology annotations
Aspect: molecular function
Evidence codes: IDA direct assay; IEA electronic annotation; IMP mutant phenotype; ISO sequence orthology

Calcium-dependent catalysis of the reaction: ATP + a protein = ADP + a phosphoprotein. This reaction is activated in the presence of diacylglycerol and calcium.

Genes annotated directly (6):
- Prkca (protein kinase C, alpha): enables, IDA PMID:10879655; IDA PMID:7741753; IMP PMID:7828597; ISO; 1 more
- Prkcb (protein kinase C, beta): enables, IDA (part of phospholipase C-activating G protein-coupled acetylcholine receptor signaling pathway; occurs in plasma membrane; has input Marcks) PMID:27226533; IEA; ISO
- Prkcd (protein kinase C, delta): enables, IEA; ISO
- Prkce (protein kinase C, epsilon): enables, IEA; ISO
- Prkcg (protein kinase C, gamma): enables, IDA (part of phospholipase C-activating G protein-coupled receptor signaling pathway; occurs in dopaminergic neuron; occurs in postsynaptic cytosol) PMID:23115168; ISO; IEA
- Prkcz (protein kinase C, zeta): enables, ISO

Identifier: GO:0004698
Synonyms: calcium-dependent PKC activity; conventional protein kinase C activity
Parent terms: is a diacylglycerol-dependent serine/threonine kinase activity; is a calcium-dependent protein serine/threonine kinase activity
